Relations of Homo sapiens RAB6D in curated interaction databases, through Pathway Commons

RAB6D interacts with CDC42 (BioGRID) [PMID 31871319]; CFTR (IntAct) [PMID 36012204]; RIN3 (IntAct/BioGRID) [PMID 32552912].